Organism: Homo sapiens
Source: Enrichr library DepMap CRISPR GeneDependency CellLines 2023
Set type: genes whose CRISPR knockout reduces the fitness of a cancer cell line
Resource: https://depmap.org/

Genes (348):
HK2, MRPL18, EXOC8, COA3, S100A14, SDHB, TOMM6, PSMG1, MIX23, MRPL44, RPIA, MRPS25, STARD7, TOR2A, MRPS6, OR10A4, SLC7A5, NSUN4, ATP23, DPH1, ZNF217, MRPL28, TRNAU1AP, ZFC3H1, PUM1,
NDUFA2, MRPL14, EARS2, GOLGA8R, OR8I2, RANBP1, TIMMDC1, RGPD4, DNAJA1, MRPL46, ARHGEF5, NDUFAF2, CYC1, RSAD1, H3C4, MRPL47, KRTAP5-3, MIPEP, NDUFA1, COX8A, AGAP9, YPEL1, TSEN34, CNOT7, STK40,
ALX3, BIRC6, E2F3, OR4K1, IPPK, MRPL50, MRPL19, INTS13, ITGAV, MPP3, REM1, HSD17B10, KDM8, INTS15, SLX9, FAHD2A, POLG2, C1QBP, MRPS30, CUL2, LSM14A, CCDC51, OR4N2, HAPLN2, TADA2A,
GATC, CIT, MLX, NUP58, FARS2, LAMTOR4, LIG3, C17orf58, LENG8, ARMC10, ADAT3, MRPL9, MRPL24, GLRX5, DDA1, TSC22D2, ICE2, PTMS, ITGB5, NCOA4, TAF13, ZNF468, TWNK, BCS1L, MRPS7,
MRPL22, SEC62, TRAF2, MRPS2, TRAPPC13, KATNB1, THAP5, MRPL3, XYLT2, FASN, ALG8, SSBP3, GADD45GIP1, COQ2, KLF16, ISCA1, METTL17, PRKAR1A, SLC25A26, DENND2D, MKRN1, MRPL48, CTDNEP1, ARMC5, MRPS18B,
UTP14A, LRRC37B, RMND1, YTHDF2, AIFM1, ESRRA, PAX8, HECTD1, BRD2, PIGH, CDC25B, MRPL11, RRAGA, NDE1, SHLD2, GFM2, HARS2, NRDC, SUCLA2, TMSB10, TRNP1, TMEM242, VTI1B, SLC25A5, NDUFB4,
COX10, BCAR1, GJA3, NUBPL, PARS2, FAAP20, CEP97, HOXB3, FAF2, PDCL, TM2D1, TPRKB, MRPS35, YEATS2, MIOS, MTFMT, BRAT1, CIAO2A, UBA6, RHOA, FOXK1, DET1, GTPBP8, PNKP, EGLN1,
AMY2A, AQP7, TIMM8A, NDUFB8, CNN2, LST1, NCKAP1, MRPL40, COA6, SLC2A1, PABIR1, AARS2, MRM2, DARS2, C3orf38, MRPL15, DDN, MANF, UQCRQ, TMEM230, FERMT2, GPI, NDUFAF7, TTC9C, POLG,
COX6C, MINDY2, PDE12, MRPS27, NDUFS2, COP1, CRK, SPAG5, DPH2, NDUFS1, WWTR1, MZT2A, MRPL51, H2BC3, MYO1H, BMPR1A, RARS2, UBA5, HNRNPA1L2, VCL, COG4, TKT, TRMT10C, FOXRED1, HCN2,
IMMT, MRPL16, ANAPC13, DPM2, NME6, ARID2, HSP90AA1, KRTAP5-1, C6orf136, TEN1, NPEPPS, NDUFA10, SFTA2, HMGN1, LARS2, TRUB2, PDSS1, NDUFAF3, RELA, RCC1L, UQCRB, MRPL58, CHCHD5, CLCC1, MRPL23,
COX6B1, NAA35, CNOT2, E2F1, SPACDR, PRORP, PRRC2A, DHX30, MRPL17, RSPH9, KAT2A, SPTSSA, ATP5PO, INTS14, COX5B, GFM1, C9orf78, SRSF9, LRRC37A3, NDUFA8, NUTM2A, DNAJB11, NDUFB6, SCNM1, UQCC3,
UBE2S, OR4C46, CD2BP2, FOXO3B, TXNRD1, HUS1, NDUFA6, COA7, NFE2L3, MRPS9, ELMO2, EFR3A, RICTOR, GLRX3, KPNA2, RANBP3, LCE1B, CLPX, SLC16A1, YBEY, MTRF1L, TEFM, TEKT4, STUB1, YME1L1,
OXSM, NASP, RPUSD4, PRUNE1, S100A11, MTRFR, MED7, PTTG1, ATP5ME, VTCN1, MRPL2, SPCS1, SCGB1D1, PDCL3, ATP5MG, ZFX, UBE2V1, BIRC2, PPARGC1B, MRPL20, ATP5PF, EAF1, QRSL1, GOLGA6D, MRE11,
FZR1, DNAJC30, POLR1D, PTK2, COXFA4, WARS2, SLC3A2, SEPHS2, SNRNP48, ZC3H13, CBX1, NUP35, TLN1, TXN2, WDR73, PYURF, NDUFAF4, MRPS28, NDUFV1, MRPL12, PCM1, TCERG1, USP18

Gene list: FTC-133
